rhombomere neural crest
Mus musculus, Alliance of Genome Resources curated wild-type expression

Identifier: EMAPA:35747
Parent terms: is a future hindbrain neural crest; part of rhombomere neural fold
Child terms with annotated genes: rhombomere 2 neural crest (3); rhombomere 4 neural crest (2); rhombomere 5 neural crest (4); rhombomere 1 neural crest (1)
Aspect: anatomical structure

Genes expressed here (1):
- Sox10 (SRY (sex determining region Y)-box 10): (TS13, RNA in situ) PMID:12086465

Further genes annotated to more specific terms (6):
- Crabp2 (cellular retinoic acid binding protein II)
- Nab2 (Ngfi-A binding protein 2)
- Mafb (MAF bZIP transcription factor B)
- Nedd9 (neural precursor cell expressed, developmentally down-regulated gene 9)
- Olfm1 (olfactomedin 1)
- Crabp1 (cellular retinoic acid binding protein I)
